microRNA set: GO0005524 atp binding
Species: Rattus norvegicus
Database: miEAA, miRWalk GO mature

microRNAs (23):
rno-miR-214-3p, rno-miR-130a-3p, rno-miR-24-3p, rno-miR-27a-3p, rno-miR-30b-5p, rno-let-7e, rno-miR-290, rno-miR-30c-5p, rno-miR-30e-5p, rno-miR-134-5p, rno-miR-378a-3p, rno-miR-1-3p, rno-miR-382-5p, rno-miR-31a-5p, rno-miR-375-3p, rno-miR-215, rno-miR-133b-3p, rno-miR-30a-5p, rno-miR-494-3p, rno-miR-320-3p, rno-miR-30d-5p, rno-miR-292-5p, rno-miR-199a-5p
